Telangiectasis
Homo sapiens, Harmonizome dataset DISEASES Text-mining Gene-Disease Association Evidence Scores 2025

Set type: disease
Association: gene-disease associations from automated text-mining of biomedical literature
Measurement: association by text-mining

Genes (585):
ACVRL1, ENG, ATM, GDF2, SMAD4, BMP10, SOX18, TGFB1, BMPR2, OR2AG1, KLK5, CENPB, SNRNP70, EXOSC10, CAMP, RAD50, AFP, TRIM21, SYNGAP1, TNF, BMPR1A, IL6, EPHB4, TP53, RASA1,
NBN, CENPA, CHEK2, CD4, CNTF, TGFBR1, IL1B, RECQL4, ACVR2B, PECAM1, ELN, APTX, ACVR2A, ALB, PRKDC, CENPC, CRP, TAC1, CD8A, CENPS, IL1A, ACE, FBL, IFNG, IL17A,
CXCL8, MMP9, KRIT1, FGF2, CKMT1B, CKB, CKMT2, CKM, IFIH1, CCM2, FLG, IFNA1, CD34, SMAD9, MORC3, MMP1, NPPB, ATP12A, ATP4A, TRIM33, KIT, TP53BP1, TEK, BRCA1, FLG2,
PIK3CA, MRE11, MTOR, EDN1, IL4, PORCN, FN1, FLT4, CCN2, SSB, MSTN, NDP, XPA, KDR, FGF7, WRN, SMAD2, XRCC1, CHEK1, SMAD5, FOXC2, AKT1, VWF, H2AX, SPTLC1,
CCBE1, IFNA2, HIF1A, CD68, PIK3C3, PIK3CG, EXOSC9, MDC1, ATR, F2, FGF18, PIK3CB, TGFBR2, GPT, FGF17, FGF22, FGF5, PIK3CD, FGF16, FGF6, FGF10, FGF3, FGF20, TLR2, FGF4,
IL10, ICAM1, BMPR1B, IL13, RLBP1, FGF9, VLDLR, CDH5, PDCD10, ACVR1, FGF8, IL31, IL2, GDF11, IFNA17, PEPD, IFNA4, IFNA13, IFNA10, IFNA6, IFNA21, IFNA5, SETX, IFNA7, IFNA14,
IFNA8, IFNA16, SMAD3, ERBB2, IGF1, ID1, EFNB2, CTC1, PTEN, EPO, VIP, ANGPT2, BRCA2, FAM111B, ACTB, GIT2, GAPDH, XRCC6, ESR1, SOX17, SST, INS, SPTLC2, UBTF, PDGFB,
LIG4, C4A, PLG, MMP3, NFKB1, PIK3C2A, CCL2, XRCC5, FST, EGF, ERCC2, IL5, MPO, STAT3, SOX7, CTNNB1, XRCC3, TOP1, POMC, EGFR, EOGT, TSSK1B, USB1, FLT1, NHEJ1,
PHGDH, FERMT1, FBN1, GLMN, ERCC6L, PTPRC, DLL4, PCNA, TGFB3, PDPN, RHO, SYCP3, F3, JAK2, BCL2, MYCBP2, SLC2A1, RNPC3, SMAD6, KCNK3, GLUL, LIG1, PXDN, TBX4, RAD51,
PXDNL, CDKN2A, PDGFRB, SERPINE1, STING1, ERCC3, ARHGAP31, PRTN3, MMP2, BMP4, PROX1, TRRAP, TNFRSF8, VEGFC, ATMIN, JAK1, XRCC4, ACVR1B, EDNRA, VCAM1, PGF, PTCH1, COL18A1, THBS1, JUN,
ANGPT1, TMEM100, RNF168, CD1A, ABCA4, RBBP8, CD1E, CD1B, RPE65, KRT20, CXCL10, PDE4A, ALK, PGR, RECQL, GNAQ, STK11, MC1R, CD1C, NOS3, TGFB2, EIF2AK4, SMAD7, BMPER, NCAM1,
DOCK6, BMP6, HLA-DRB1, RO60, RAD17, TIMP1, IL18, PTPN14, DDB2, ERCC6, CEACAM5, COL1A2, CDKN1A, BLM, JAG1, PARP1, IL22, PDE5A, TRIM24, BRAF, CBLN2, GLB1, MYC, TSLP, ERCC8,
CD1D, PALB2, CAV1, GPX8, GPX5, PTGS2, GPX7, GPX6, GLA, ATP13A3, SELE, ATRIP, TYR, GPX2, ERCC1, CSF2, TRPV1, POLD1, NOTCH1, KRT7, TGFBR3, GPX3, GJC2, CMA1, KITLG,
NR2F2, CHGA, TINF2, CASP3, DKC1, TSPAN12, F8, IFNB1, MAPK3, REN, TOP1MT, JAK3, BABAM2, CD5, FANCD2, KNG1, ERCC4, CENPE, RAD9A, NTRK1, APEX1, GSTP1, NGF, ZMPSTE24, MME,
FXN, COL1A1, RUVBL1, KRAS, UVSSA, BUB1B, MSH2, FZD4, KRT5, C3, GNA11, NOTCH3, HGF, SOD2, BIVM-ERCC5, TOPBP1, FUCA1, CYP2U1, MLH1, MITF, H3C12, TLR4, CD19, AGT, MYOM2,
IL33, TREX1, IVL, RBP3, CD7, H3-3B, FANCA, CENPT, ERCC5, B2M, MAP3K3, ZNF408, GAST, COL17A1, ECM1, RAD23B, FANCC, CCL5, NF1, EXO1, CLDN5, FEN1, MAP2K1, RTEL1, GPT2,
HLA-DQB1, MRGPRX2, H3-5, PNKP, H3C13, H3-4, TYK2, VEGFD, DOCK8, CXCL12, SHH, SMG1, PPARG, FKBP1A, TMEM161B, TALDO1, KLF2, FOXP3, STAT1, COL3A1, POLR3A, APLNR, RPGR, LMNA, IRF5,
HLA-DQA1, MDM2, KRT15, CXCR4, TNFSF13B, CENPF, SIRT1, FGF13, TERT, DST, CD274, EDNRB, TDP1, MAF, KRT14, PRPH2, MSH6, CENPH, CGAS, PLAT, MUTYH, CDH1, TERF1, CD2, NR2E3,
CXCL9, PSPH, SYP, LYVE1, STAT4, GRK7, CTLA4, TIE1, SRC, NDC80, KRT10, RBPJ, PDGFRA, SPTLC3, PTH, SPINK5, SAE1, CCND1, NLRC4, TSC2, HMOX1, IL3, CD163, HSPA4, CCL17,
PMS2, THBD, GFAP, C1S, H2AC20, H2AC18, DCN, NLRP3, S100A7, RAD21, DNA2, CENPX, USH2A, SAMHD1, CSF3, ELOVL4, NOTCH4, APLN, MMP12, APOE, MSH3, ESPL1, HEY2, PTTG2, NOP10,
MCPH1, ABL1, XRCC2, KCNA5, DNAH8, GATA2, CENPO, CENPI, BDNF, CDH17, RNF8, SELP, CP, TNFRSF25, CD44, MYH14, BAX, SERPINA1, HRAS, HEY1, HMGCR, CAGE1, VEGFB, RCVRN, CDC25A,
TAGLN, FASLG, AURKB, HLA-B, FANCI, CNTFR, IL17F, CCL20, FANCM, RCBTB1, RAD51C, BCL6, PTGIR, SRSF1, ID3, BMP2, CNGB3, CHRD, SERPINF1, ADA, DEFB4A, BMP7, TLR7, SRY, SACS,
NAPG, F2RL1, NHP2, SLC29A3, PIEZO1, LOX, FOXO1, CDK4, DEFB103A, AIF1, ATRX, CDK2, ARAP3, HUS1, GLI1, IL12RB1, WDR11, KLK7, NKX2-1, NFE2L2, HNF1A, BCO2, ANO10, ITPRID1, MGP,
AHR, ENO2, OCLN, POLG, DSN1, REC8, CFH, ZNF211, TTPA, CD79A
